Gene set: medial parabrachial nucleus,right
Species: Homo sapiens
Database: Harmonizome dataset Allen Brain Atlas Adult Human Brain Tissue Gene Expression Profiles
Set type: tissue
Association: gene-tissue associations by differential expression of gene across tissues
Measurement: gene expression by microarray

High expression (1153):
GDF2, STARD7-AS1, CASKIN1, PFDN2, LGALS7, CYP7A1, TULP2, SLC27A5, CLDND2, TASL, HOXB9, ARHGEF5, IL22RA2, CCNF, PSMB10, UQCC3, ZNF771, PSD4, ERCC2, CLEC4A, KCNH6, ADAMTS7P3, SNRPD2, PRICKLE3, PPP1R16B,
ATOX1, TCEAL1, HBBP1, SPINDOC, FRG2C, PBX3, LGALS7B, NAPSA, FAM201A, RPL35, PPP1R27, CEACAM4, CLEC11A, AGAP2-AS1, GAFA1, PLA1A, GNPDA1, MYF6, SCP2D1-AS1, TRAPPC3, CCL19, RBMY1A1, NICOL1, OR2T4, STAT5A,
HPGDS, TAF1L, FOXA3, KRTAP19-7, IL4I1, INO80B, ATP6V0A4, ADAMTSL5, SERF1B, LINC00339, TSSK3, CELA2A, FAM74A1, INKA1, SLC22A25, SDF2, KCNJ4, C12orf57, CNGA1, SLC25A2, LINC00938, ART5, NDUFAF2, SPNS2, RND2,
OR4P4, TMEM258, LOC284072, TERT, FAM3D, RPL27, CDC20, NUSAP1, IRGC, BRCC3, IL23A, PARP10, ARHGAP27, GALE, LILRA3, CWC15, FOXN3-AS1, SIGLEC8, GUCA2A, IFT52, TSPAN32, CLEC9A, OR1S1, SLIRP, SPATA31E1,
OR13C8, GALR2, SNRPD1, H3C10, C1QTNF12, NDUFA11, TCN1, TAS2R41, TNK2, MYADML, SCN11A, HNF1A, EEF1B2, PFDN5, RPS28, SLC6A4, NOTCH3, EBI3, H2AB2, TRGV5, NAA38, CNGB1, SPDYC, ALKBH7, MMP11,
GPRASP2, DUSP9, MIP, NOPCHAP1, LIM2, RAD51, RGPD8, ACSM5, FTMT, PTP4A3, SEMA5A, DBH, PTPMT1, AMELY, C11orf21, KBTBD13, PHF7, NPB, FCGR3B, RPL23AP53, SCGB3A2, SLC16A11, VRTN, CD84, UBA52,
DYNLRB1, PRR5, ZMIZ1, GATA1, OR2Y1, RPS16, MAGEA12, ANO7, NCF1C, TPH2, H3C2, MYBPH, CCDC71, PSMB6, CYP26C1, ADAM29, SNAPC5, ROPN1B, LIN28A, OCLM, ZNF213, DDX19A, CDK2, PLIN4, CISD3,
SNRPD3, ATP5ME, TRIM61, SLC35G5, PDE6H, CAPN12, PSME1, LOC100129492, IRX4, MT1B, LBX2, CLCA1, ACBD4, SLC37A2, LOC727803, CARHSP1, TMEM52, EBPL, RPL37, AIRE, H2AJ, MRPS33, VBP1, MYBL2, EIF5A,
DEFB104A, USP29, MAGEC2, HSPA1L, FXYD3, SIX5, TIMM8B, ACER1, IGSF10, ZC3H13, GALR3, RXYLT1, C11orf65, FKBP6, HINT2, RPS29, LINC03042, SIGLEC7, PRAF2, PRR13P3, RBX1, ARID1B, LTB4R2, CSF1, COX6B2,
TBC1D10B, ADAM7, CT45A1, IL17A, KRTAP5-1, LCE3A, PROSER2, PTPRCAP, CCDC166, SPATA25, LINC00957, PRRX2, RPS26P11, FZD2, ATP5IF1, ANKRD33, SOWAHD, FAM174C, IL38, COLEC10, RNPS1P1, ACCSL, SNAI1, DCAF8L1, C19orf25,
FMC1, CDR1, DISP1, TMED8, NDUFB7, UCN3, TACC3, HOXA11, CLDN14, DTD1, P2RY13, GPR32, OR10V1, TLR7, LILRB5, ACTRT2, DCD, LINC01588, WASH7P, ASCC2, ARVP6125, FXYD1, RAPSN, APOL5, RTL1,
LINC02913, SNU13, LILRP2, CALHM3, POLM, BTF3L4, TMEM191B, CALCB, ZDHHC8BP, NOLC1, TMA7, CATIP, CST2, GABRR3, ZBTB5, MIXL1, MGC34800, EGFLAM, TYMP, CD33, PEG3, SSR4, MSLNL, BRF1, RNF181,
PLEKHN1, SNORC, CD164L2, CTTN, EEF1E1, KCNE1, RGS9BP, TMSB4XP8, APCS, F7, DPY30, FOXN4, AGER, PAX1, RP1L1, SNRPD2P1, LINC02908, BOLA2, HMMR, LCN6, PEX1, OLIG3, SOX18, SPI1, AJUBA,
MPIG6B, FABP4, KCTD20, F2RL3, MDFI, LMX1B, FABP1, LY86, PDE6G, SHOX, KRT85, ZNF687, SELENOM, TNFRSF10C, C9orf78, SLC35G1, SCRT2, FTSJ3, LOC284600, ZBTB22, RPL23AP82, FAM3B, NDUFS6, RHBDD3, HSF1,
GH2, MRPL52, TM4SF1, OR1K1, ADRA2A, NPC1L1, MT1L, OR52N2, RPS18, TIMM29, RNF139, MAP3K19, GGT8P, CTF1, PNPLA6, LOC440570, MUL1, NKX6-3, CEBPG, MT1G, CACNA2D1, MRPL50, RGS18, FEV, LIN7B,
ESPL1, NPSA, FRG1, NLRC4, FITM1, GADD45GIP1, PRR22, AFAP1L1, ZKSCAN2, MGC24103, C1QTNF4, MUC5AC, RGS13, TATDN1, TBL3, MAT1A, SRARP, LINC00315, DMRT1, VAV1, SLC16A3, MT1E, HCRTR1, PRB3, PDGFRA,
KLF1, ACP5, CIMAP1B, SLC2A4RG, ALPP, MS4A4A, GTPBP3, RAET1K, MRPL23, RAMP2, ABCC6, ZBTB12, LDLRAD2, MTMR9LP, PICSAR, G6PC3, TIPE2, SBK2, LOC100128816, RPL39, FUNDC2, C1QB, TRAPPC2L, F13A1, ROMO1,
YIF1B, FPR1, B4GALNT2, FLJ36848, SCTR, S100A11, PERP, SBK1, NLRP1, CD83, IL21R, TH, MANEAL, GSX1, MRPL51, ABRAXAS2, LORICRIN, RELB, SPHK1, PRR25, HBM, ZDHHC8, ARFRP1, CX3CR1, HPS3,
NEDD4, ARHGDIB, SCT, MRPL57, GALNT8, PRY2, ZNF569, PCDHB19P, TOMM22, TMPRSS15, ACOT9, DUSP15, TNFSF13, MT1X, PRAM1, LCE1F, FOXO4, ETFBKMT, TREM2, LOC729887, C12orf56, SLX1A, OXLD1, HAR1A, NDUFA2,
ZNF853, ADCYAP1, RAB8A, TMEM151A, GPC6, CISD2, AIG1, CRABP1, BAALC-AS2, ENDOG, RANBP3, HM13, TMSB4Y, TMPRSS12, GMFG, TGFBR3, IFITM3, SLC17A8, LCE2A, SCG2, LOC100129852, SIGLEC10, P2RY8, PAFAH2, ZNF572,
CCDC174, TZMP1, ALOX12B, OR4D6, FKRP, GALR1, CSF2RB, IGDCC4, IL20RB, GPR156, LHX3, TRIM27, DNAH3, GAS8-AS1, CYTL1, ATP6V1E2, IRX6, WDR81, RORC, RTP2, LMOD2, DHDH, KCTD5, TMEM91, GHRH,
CLCF1, LINC01144, GPR39, DCAF12, HSPE1P7, PCARE, MRPS25, CLEC2D, UCN2, ARHGEF1, ADM2, RPL36, TNXB, INPP5F, ENTPD2, PARD6G-AS1, IRX3, CTXN3, CIMIP2A, F2R, RPL23A, ALG11, CSHL1, C1orf94, TTTY14,
BCDIN3D, LOC644762, MNX1, NFKB2, IL12RB1, GLRX5, TLX1NB, TLX1, GALP, SPCS2, FHIT, LOC388692, COX6A1, KLF16, GJD3, RANBP17, LAMTOR4, NFE2L3, ANKRD40CL, SWI5, PTAFR, KIF26A, S1PR1, LOC400099, BRCA1,
NCF1, PLEKHG7, SEC22A, NTN1, HYOU1, RPLP0, ZNF324B, TCEAL3, MUC2, SLC16A14, TLR5, DCANP1, SP6, OR2B2, SCARA3, FMO5, TUBA3D, ALDH3B1, HYLS1, SLC16A8, ISOC1, AMIGO2, CNR2, HAMP, MT1A,
BLVRB, ALDOA, NEIL2, NPPB, TMEM187, CDC50B, LRIT1, NDOR1, OSR2, ZNF579, NLRC3, RAD51AP2, LGALS3BP, GRPEL1, MAGEA5P, FOXI3, OR2T5, CYP24A1, EXOC3L1, TMEM60, SCAPER, PRKCSH, TRAPPC5, HENMT1, ALOX15B,
MAP1LC3C, FAM177A1, AQP2, LTC4S, GJA9, LOC100129434, OR4A15, KLK12, LOC390705, CBX4, TCHH, AMN, ERBB2, NCAPH, GFRA4, PRR23B, LOC100132249, WFDC2, PRRG2, CLCNKB, TSPY1, GPR25, CCN5, FCMR, NCKAP1L,
RDH14, PSMD10, ZMYND15, MUC3B, FBXO24, SPN, NSG1, WNT5B, LOC148709, PLPP4, TBXA2R, DHRS9, SMAGP, EIF1AY, SLAMF7, CASZ1, TMC4, WNT6, AVPR2, TTLL8, TMIGD2, TCEAL4, FAM229B, GABRE, MON1B,
CILP2, GLI4, TMEM37, S100A1, BRD3OS, ADAT3, ZNF341, NPY6RP, DEF6, SERHL2, CD6, PGF, H4C6, UFSP1, AGXT, PAM16, TAT, FTO, SHQ1, C11ORF48, PLA2G2D, CALB2, TMEM201, DNM1P46, ORM2,
TMEM256, NATD1, SLC25A47, POMC, HTR6, EGFL6, SLC39A7, DES, SPIN2B, TEX13B, SPATA31G1, BEST4, TCEAL8, CIMAP2, AP1S2, CAGE1, NDUFS4, LENG1, PRKACG, ST20-AS1, CDX1, RHBDL1, WDR83OS, LINC01278, CDKAL1,
NDUFB1, MPEG1, ZFPM1, POLR2L, SH2D3A, OR2T27, OR2AG2, KRTAP2-4, NMBR, MAGEH1, PNMA2, IGF2BP1, TBX6, MAGEB16, DCAF4L2, FUOM, EVPLL, CIMAP1C, IL18BP, NDUFA13, NCF4, SP7, FOXC2, ASMTL, FLJ30901,
GINS4, MCHR2-AS1, MAGEA10, GIMAP5, PSENEN, SPATA32, TCEAL7, LCN9, TRIM63, TYROBP, RPS14, BHLHE23, EDA, MUC4, RAB20, DKK4, SPRR1A, SSBP2, RELT, GRTP1, SBDSP1, OR2B11, FAM178B, LOC284912, APOA1,
CT45A6, LRRC72, C2CD4B, OR2W3, XPNPEP2, C19orf38, LIME1, NR6A1, SPNS3, ACTL9, IGSF6, CCL22, H4C16, MEAF6, CIMAP1A, CHST13, KLHL11, VEGFB, GZMH, MRPS21, GNAS, ADIRF, TMEM102, SLC9A7, TBX10,
CTXN2, AIF1, DEMA1, LILRA6, LOC100289361, GAPDHS, KRTAP2-1, ZNF805, BSND, FABP5P3, OR13C4, PPBPP1, PRXL2B, SCGB3A1, HOXB-AS3, DLX4, CDC42EP2, LMX1A, LOC100131785, TAF1, OR10C1, B4GALT7, RARRES2, RAN, ECE2,
RANBP1, RPA3, S1PR3, P3H2, TBKBP1, GPR45, IL17REL, LRRC30, CELF6, CHAT, OXT, UGT1A9, IGSF1, CEACAM1, XRCC5, SARNP, CABP4, C16orf82, LTA, KCNK7, HTR2C, CRYGD, GPN1, PRMT6, FKBP8,
SAMD11, PTS, H1-1, SSBP1, NKX2-6, ACYP1, CISH, IRF8, ELANE, PRSS21, ZNF485, IVL, KIR2DL4, CD7, CRB3, H3C4, OR10G3, NAMPT, TYSND1, HLA-DRB3, LYPD2, HCST, LOC100294391, NOB1, RNASEH2C,
SDC2, OR52B6, HAVCR2, DNAJC3-DT, SCIMP, MIOX, IGF2, FZD9, ZNF483, STX17-AS1, RPP25L, KRTAP10-10, EPHA5-AS1, DKKL1, TRIM15, IGF2-AS, PRF1, IBA57, EN1, C9orf163, KLKB1, OSTC, EXOC3L2, PLAC4, LOC439951,
LYL1, GPX5, HAPLN2, TPTEP1, UQCC2, TAC1, DEFB132, ZNF701, ZNF775, FAAP24, ADAMTSL4-AS1, CNPY3, FGF8, CIMAP1D, STAB1, VNN2, LIPN, LOC401913, SOX15, CAPG, LPAR5, HDLBP, HLA-G, B3GAT1-DT, TOM1,
HCAR3, KLHL1, SEC11C, LHX9, CD3G, PCNX4, TPO, CCL24, TMCO4, RNLS, CALCR, LINC01002, IL2RB, MRPL21, MFSD11, LOC729173, TBX21, EBF3, MRPS18C, LILRB4, SPCS1, DOK5, RUVBL1, SPATA18, HCLS1,
AURKB, BAALC, SEMG1, FOLR2, PERM1, ANGPT4, GJB7, SERTAD4-AS1, SLC50A1, KLHL35, PRMT3, BANF1, ANKRD53, ST8SIA2, SYNPO2L, GMNC, ARHGAP27P1, CASP16P, URAD, PF4V1, ASB16, HHEX, FGF23, ESR1, CDA,
IL26, MBOAT7, GZMB, EMC6, HMGB1P16, ANAPC13, ASMTL-AS1, APEX2, SLC4A9, PTGER2, PLPPR2, TMEM278, KCNK13, FN3K, GLT8D1, HBA1, CFAP65, CUTC, MTMR8, G3BP2, DND1, ZNF683, S100A13, MESD, IRX5,
FGF13, MSRB2, BPGM, HELZ2, HYPK, SLC7A4, CCL14, FBXL9P, FAM186B, FABP5, COMMD6, H3C7, NFE2, NR0B1, AASDHPPT, USP17L25, MICOS13, KAAG1, SDF2L1, DPYD, UQCRQ, TJP3, HLA-DRB4, CDK15, IL1R1,
MSI1, RLN3, RETNLB, GABRQ, THAP7, CXCR3, ACSM2A, TSPO, CSAG3, LST1, PLCXD2, LYPD3, COX16, OR8U9, NCKAP5L, KICS2, CIMIP7, H1-9P, GJB3, MGAT4C, ITGB7, ACKR4, OPRL1, DCDC1, ANKRD2,
TMEM125, MEX3D, FAM43A, SPRTN, RUNX1, PRM2, NPAP1, CLEC10A, TTC32, RPS23, RRBP1, KRTAP10-9, OR5T3, TAPBPL, LMO1, NAIF1, PRDM5, FUT8, CD37, GAL3ST4, DLK1, KRTAP2-3, CRIPTO, LOC440292, ATP5MF,
GGACT, H4C11, LY9, SCN4A, DCST2, SOX8, LOC441455, KIF11, RIPPLY1, TAGAP, RPL32, SACK1E, GIMAP1, RAC2, GPIHBP1, CFAP97D1, SERPINF2, ODAPH, ALCAM, OSM, CCDC91, ZNF846, TXNDC12, TRAM1L1, ALG5,
SLC45A3, ADORA3, UVSSA, PSMB1, KRT9, COMP, ZNF689, HAND2, ZBTB42, PRB4, MNDA, SIVA1, GAB4, GPRASP1, REXO2, SLC22A15, TXNDC9, RPS9, TXLNGY, TOMM7, ZNF414, LOC100268168, KASH5, TPSG1, IL3RA,
EMG1, OARD1, TMPRSS3, OR11A1, PRX, FBN3, PIK3IP1, ASCL5, HYKK, PLD4, MRM1, NFIL3, SLC18A2, ADAP2, COL14A1, RPA4, TGIF2LY, FAM89A, DNAJB9, PRDM7, CCDC90B, RASSF10, BIRC6, BTBD18, ACTC1,
AAMDC, ATE1, FCER1G

Low expression (450):
GNPAT PIKFYVE DESI2 TFCP2 CSNK2A1 ODAD3 LTBP3 CNIH1 RNF185 ZNF700 CEACAM22P SLK TCERG1 PCDHB5 PCDHB4 PRPF38B ESS2 ZFX MORC3 MARS1 DIS3L2 ALG10B MED12 ZNF573 CDK12
FASTKD3 ADNP2 HNRNPKP3 COQ9 MGC27382 CHD8 COQ8A HBZ AGK RINT1 SRFBP1 CRAMP1 SCAF4 POMT2 CEP164 EIF4A3 CNEP1R1 ZKSCAN8 SLC6A8 PCDHA9 LOC729603 BOD1 ZNF773 SCAF8 VTN
CSNK2A3 IQCF3 DRC3 MAP10 ZNF749 CCDC142 NUP43 ERCC6L2 EP300 FBXW4 OGT ZNF543 PANK3 SLC25A51P1 USP2 PPP6C SUN1 MARCHF5 NIN FRMD6 MALAT1 RBM12B-AS1 MEPCE ACVR1B EIF4ENIF1
MANSC1 PAGR1 OTUB2 ZC3H4 SH2D4A BRAT1 RSPH10B PCDHB6 RAD52 RBM4 USP4 IFRD1 SMG7 CAPN10 ACTR8 STK36 CEP126 E2F4 LOC643441 ITPKC NADK MYO5BP2 CLHC1 RBM45 LINC02877
LOC646903 GOT1L1 CRIPAK LMOD3 ULK3 KHDC4 PCDHB8 PARS2 FGD6 RNF115 PSMD3 SUGT1P4-STRA6LP-CCDC180 MACROD1 LANCL2 ENTR1P2 DNAJB12 PCDHA11 FSD1L KLHL3 SIPA1L3 C2orf81 PJVK UBE2W CDC42BPB CCDC93
SELENOI ATR OCM2 SLC36A1 LTV1 FBF1 MIX23 LRRC20 ZNF223 LOC100130093 YY1AP1 LOC100288893 M1AP CHRNB1 CFAP46 ZNF281 ZNF629 RUBCN SLC17A5 MUS81 TXNDC11 ASPH RPL32P3 GLG1 MTHFR
MED9 PPRC1 EPS15L1 ZNF830 EIF1AD GAK PCGF3 LSMEM1 DENND4A LOC90784 FBXO46 NR3C2 CHST10 SLC35E1 PFAS COG7 DCAF1 TRIP4 ATG13 TSC2 APRG1 HMCN2 MGC16142 WDR26 SLC9A8
TBC1D23 DCLRE1A YOD1 NXF1 WDR77 NUFIP2 LIPJ ZNF143 C18orf15 URB1 SPC25 HTT EIF2AK4 RNF166 UBE2D1 LPCAT3 PRKDC RFLNB MGC12916 ANAPC1P1 DIS3 FBXW11 GOLGA5 BFAR WDR13
LOC649294 NUMB NSFP1 CS GDPD5 ZNF211 KLF15 STK35 MPI ATP13A3 TOR1B PCDHB2 NUDT4 BCL7B ATL2 FAF2 NPY2R TAF1C CBL EIF4A1P4 QARS ARSK CHERP UBXN2B GON4L
MYO9A CYP3A7 DUSP5 MED27 ST3GAL1 NAA60 ARMH1 SUPT6H FCRL6 YTHDF2 B4GALT4 PPP1R37 AGFG2 ASXL1 UBAC1 OSER1 SGCG LOXL3 NPLOC4 SRSF1 ABCC5 CCDC18 ZNF875 LINC02880 PGAM5
SLC39A12-AS1 DAZAP1 FDXACB1 SLC25A43 ATF6 PROSER1 TNPO2 CMTM4 AREL1 MICA TDRD6 ZNRF3 UBN1 PIK3R4 EXPH5 DPP8 GCNA CCDC73 SLC39A2 GK3 DCP1B SLC9A3-OT1 FLACC1 AGAP9 PI4KAP2
SEPHS1P1 POLR3E SHLD1 LTO1 LOC100133131 MCHR2 ZFP30 MAGEC1 MLLT3 ZNF840P XPO1 SUGP2 BAHD1 CNTNAP3P2 INTS6 RBM48 FAM151B RASD1 RECK AGO4 ZSWIM9 TNRC6B COX18 SP9 CSNK1E
ANKRD23 ERP44 PDSS1 XRRA1 YAF2 EDEM1 TNFRSF14 DCAF8 ZNF530 PCDHB9 VPS13B GOLGA2P3Y BSDC1 DPY19L2P2 SLC25A34 CICP26 TBC1D31 RETREG2 ZNF214 ZFP28 SMAD4 KHDC3L GNL3L OR2T1 NCOA1
POLR2C ZNF451 ZNF410 SNX13 BTN3A3 PPARD FLJ37201 METTL9 PRKD2 CC2D2A KAT7 AP1G2 ATG4B BTAF1 PCDHB16 RAX2 ZNF426 ZFP1 ARAP3 ZKSCAN4 ZNF207 WNT7B CTCF PTPRB C22orf31
SLC25A17 SPESP1 TEP1 NCOA2 MIEF1 DYNAP SLC9A1 LOC100287049 ZNF79 TMEM161B FAM156A CDC25B CAPN14 BORCS6 PCCA CYP2R1 DYNC2I1 CERKL SYCP2 SPATS2 KLRG1 VPS26C NELFB VCX BBS5
BICD2 CAPN15 ZNF337 DENND4C ODAM TRAK1 PDE4DIP ZNF17 CTR9 ANKRD27 GUSB HHIPL2 TADA2B CCDC81 BOD1L2 PCF11 LOC254028 SUGT1P3 IFNE PLGLB1 LRRC52 KRABD2 SREK1IP1 OR5B17 CWC27
GCDH TDRD9 WRN TRIM9 CNNM2 C17orf100 OGFOD3 UBE2Q1 POMT1 TMEM120B PPP1CB CXXC1 ABHD13 XPNPEP1 ARHGEF19 ZBTB17 RMND5A LEF1-AS1 FHIP2A TLCD2 CHCHD3 CYB561D1 MEIG1 MARVELD3 SLC37A3
MAPK14 SAXO2 NCOA6 FMNL3 JAKMIP2 UBQLNL ADAM32 LRIF1 PSMG3-AS1 FAM209A ADGRG2 GRIN3B NUP153 SPOP SRPK1 SMAD1 CAMSAP3 PREB STX19 OTUD4 ZDHHC7 DEFA5 MBL1P TBC1D3F SLC25A5-AS1
